Signature: Leukemia_Holleman06_17genes
Species: Homo sapiens
Database: GeneSigDB
Description: Table 2. Apoptosis genes associated with disease-free survival in pediatric ALL The global test and Wilcoxon rank-sum test with FDR controlled at 5% were performed to identify which of the 118 apoptosis probe sets under study were differentially expressed in leukemic cells taken at initial diagnosis of ALL from patients who achieved and remained in continuous complete remission (CCR) and patients who achieved a complete remission but relapsed during or after completion of chemotherapy. Probe sets selected only by the global test (P < .001). * Probe sets selected by the global test and Wilcoxon rank-sum test with FDR less than 5%.
Tissue: Leukemia
Study organism: Human
Platform: affy_U133A
Source paper: PMID 16189266, Table21

Genes (13):
BAG1, BAG5, BCL2L13, BID, BIK, CASP1, CASP9, CYCS, FAS, SIRPA, TNFRSF10B, TNFRSF10D, XIAP
